Organism: Homo sapiens
Source: ChEA3 tissue library, heart
Content: genes co-expressed with the factor in samples of this tissue

Co-expressed genes (300):
DPEP1, LHX2, FRZB, TMEM235, SPRR2F, REC8, LY6H, LRFN1, RSPO1, MYRF, STRA6, SFRP2, DMRTC1B, PSD, B4GALNT4, EFNB3, SLC5A12, SOAT2, SPTBN2, PRR5, LRRN2, CPXM1, NPHS1, KB-1269D1.8, SERPINE3,
CDH3, ADAMTS19, PCDHB5, AMHR2, CREB3L3, KIRREL2, BICDL1, URAD, ASPNAT, MDK, SLC34A2, PITX2, LINGO1, APOA4, FAAH, QPRT, CPZ, IGF2, NF1P8, SLC18A3, SFRP5, RBP2, NME4, CA11, SOX12,
C2orf72, MAGEL2, MGAT3, EZR, GPRC5C, NCCRP1, CTD-2105E13.6, OLIG3, CDKN1C, APOC3, NELL1, FOXP4, NYNRIN, KRT16P2, CYP2W1, RBP3, KRT222, ITM2C, MDFI, MAB21L2, ENTPD8, PCDHB2, PBX2, APOA1, BMF,
NHERF1, SMO, FAM171A2, PAK4, PLAC1, RPP25, KRT19, CAMSAP3, HAND1, ACY3, ATP7B, KRT24, RHOU, PARD6G, KHSRP, DUSP9, DRD2, PCDHA10, BEX1, RP11-350D17.3, TRH, CRB2, ZSWIM5P3, EPS8L1, TYMS,
WDR6, SLC39A5, FGFR3, NTF4, USP11, CADM4, CES5AP1, SLC2A1, LLGL2, NDUFB4P11, TMEM82, LRRC61, EFNA2, STMN2, ZDHHC8BP, CELF3, SSTR3, TCEAL5, AC243734.1, GATA5, MATCAP1, TMEM98, PRODH2, HNRNPA0, FGB,
BNC1, PCDHA11, COL18A1, DSG4, TSPYL3, PCDHA2, IGDCC4, GNRH2, NAP1L3, DHDH, MAPK8IP2, TMEM51, GYG2, NDN, PLD3, NOL4L, SDK1, MARCKSL1, MEX3A, CPSF1, F7, ANGPTL6, AMN, PVALB, RBP4,
SOWAHB, NHERF4, SLC25A5, IGDCC3, SLC25A6, ZBTB12, AMH, TMEM215, PRMT6, RABL6, FOXO6, PCDHA8, HOXB8, FGG, GAPDHP21, HUNK, OGDHL, KNDC1, COL26A1, HDAC2, LAMC3, KLF2P1, RSPO4, KLK6, SMARCB1,
NME8, APOA2, SSC4D, C20orf96, DNMT3A, HMGN1, FGA, FREM2, SMTNL2, PABPN1, ASGR1, SYNGAP1, BMP5, ASIC2, SLCO6A1, KRT8, IGF2BP2, GPC3, CDC42BPG, PRXL2B, FZD2, ARID3A, CACNA1G, PTOV1, VWA5A,
FMO1, GALE, HTR1E, LCN9, GOLT1A, LIG1, CUL7, EVL, GSTA1, SEPTIN9, CTPS2, PAFAH1B3, TRIM24, DKKL1, CAPN6, TGIF2, ASCL1, NAT14, FUS, SLC22A17, RPL29, NISCH, PBX4, MED15P8, PNMA8A,
AHSG, LPAR2, TMEM37, CENPVL1, RP11-141O19.1, CRMP1, FAM163A, OR10G4, TENM3, KHDRBS1, PGAP6, SSRP1, CNTN6, LRFN2, CFDP1, SLC7A7, IFNL4, PCED1A, FBXO17, CTB-60B18.23, PLAGL2, SLC39A2, RBP1, FOXRED2, GPR173,
PRRT4, RBBP8NL, GNG8, GGT1, RAB11FIP3, HEPH, TTYH3, PI4KAP2, RP11-193H5.2, LRRN4, GOLGA8A, AL049829.1, NAALAD2, HOXB5, PCDHA3, GDF2, LDB1, RCOR2, HAPLN4, MACROH2A2, RTKN, SERPINB9, RNF44, WT1, SST,
SLC7A8, CSRP2, KANK4, TMEM151A, PJA1, SNCAIP, MAGED4B, AKR1D1, LLGL1, SMIM45, RPL10A, CHST13, HNRNPUL1, NF1P10, HNRNPM, SNAP25, CLDN15, CRTC1, SPPL3, ZNF512B, ANXA8, RPS2, H2AX, SHC2, RNF224

Transcription factor: POU4F1 (POU class 4 homeobox 1)
